Organism: Caenorhabditis elegans
Source: WormEnrichr library GO Molecular Function GeneRIF Predicted zscore
Set type: genes predicted for the term from their co-expression with genes already linked to it

Genes (200):
nep-11, M03C11.1, ptl-1, dop-5, gpcp-1, cho-1, ZK287.1, tbc-8, qui-1, F54G2.1, cpx-2, inx-1, unc-104, clip-1, pghm-1, F14B6.2, lev-10, dgk-5, dgk-1, sipa-1, unc-2, T28D6.4, mpz-1, zag-1, ssr-2,
amt-3, daf-37, acy-2, lin-14, dmsr-8, glc-3, tbc-16, ckr-2, F19C6.3, ndrr-2, tom-1, zig-5, prhg-1, F28E10.1, lgc-39, gbb-2, unc-36, cfi-1, unc-17, abts-3, dmsr-1, arrd-17, unc-14, ZC581.9, nca-2,
trp-2, dop-1, nhr-40, cab-1, fbxa-152, nep-21, ccb-1, rab-3, acy-1, mgl-3, ZK265.7, nanp-1, snt-4, rimb-1, lge-1, DH11.5, pll-1, npr-2, snt-3, aex-6, jph-1, sad-1, cmk-1, cdka-1, unc-7,
T28D6.5, srsy-2, avr-14, unc-41, unc-64, pdfr-1, kin-1, dyc-1, F21D12.3, olrn-1, egl-19, jip-1, hif-1, cah-6, mapk-15, fmil-1, unc-77, unc-79, nfki-1, Y54G2A.26, aat-5, ilcr-1, gar-1, pde-4, K05F1.6,
kvs-3, rpy-1, nssp-60, T12A7.2, dyn-1, K09E9.4, snt-1, egl-2, unc-13, unc-103, ptp-3, unc-9, glb-25, nrsn-1, aex-3, cest-19, arcp-1, unc-43, cpna-5, sue-1, twk-2, dop-2, egl-8, lec-3, eat-4,
gar-2, mig-39, nssp-70, daf-5, tba-5, gbb-1, twk-17, nep-26, unc-80, npr-7, sta-1, nlp-13, marc-5, pitp-1, pde-3, seb-3, tag-180, W05H12.1, H01G02.3, ceh-24, unc-10, nhr-1, unc-1, syd-1, madd-4,
C29H12.6, drn-1, nrx-1, F54E4.3, nlp-18, rgs-6, ida-1, dgk-3, pdf-1, lgc-56, lim-9, F54C9.7, gpa-7, egl-21, bug-1, frm-8, rhgf-1, slo-1, jnk-1, mfsd-6, ubc-17, pde-1, nlp-8, H10E21.5, kin-2,
clh-2, sol-1, npr-3, rbf-1, F10E7.9, tpa-1, ncx-4, kcnl-1, camt-1, plc-1, flp-1, frm-3, VM106R.1, cal-4, ubc-21, sul-2, trk-1, F32B5.7, tyra-3, unc-18, sng-1, tax-6, C03H5.6, cha-1, lgc-46

Set: syntaxin binding (GO:0019905)
